Organism: Homo sapiens
Source: ChEA3 tissue library, endocrine glands
Content: genes co-expressed with the factor in samples of this tissue

Co-expressed genes (300):
XPNPEP3, SLC22A11, SLC35F1, HSD17B1, GPATCH11, TANGO2, RP4-569D19.5, PCDHGA6, ATP1A4, ZNF843, PPP3CA, SLC68A1, PITX1, TMEM105, SEZ6, C16orf54, LRAT, PAN3, DGKB, CEP20, PPIP5K2, CLPX, EEF2K, MRPL3, FCHO1,
POU5F2, RHOXF2, INPP5F, BST1, PAQR8, TNNT2, PTGR3, RP11-354K4.1, CNTLN, WDR31, FGD5P1, ZC3H8, CXCR2, MARVELD2, TMEM266, PLEKHS1, NEUROD2, PRORSD1P, HOATZ, SMAD5, UGT1A1, MTHFD2P1, MIDEAS, SCLY, RDH13,
DAND5, DDX50P1, HEATR5B, FBXW12, DPH6, MARCKSL1P2, LHX9, AC005154.7, PGA3, ZNF793, RPP14, TJP1, ZNF268, NIPAL1, SRGAP3, RP11-805L22.2, ACSM2B, USP8, PLPP2, MS4A7, HNRNPA1P54, FAM124A, FANCC, SIX3, RPS3AP46,
ME2, MPLKIP, RCSD1, EIF4BP2, ABHD1, RP11-603K19.1, RP11-154D6.2, MICB, MYO18A, CLVS1, GTPBP8, ALG11, HCN1, EIF3EP2, RNF152, C1orf146, INTS3, NEUROD1, ATP8B5P, CDKL5, NPM3, MX2, SPN, AC005740.3, PDSS2,
BPIFB1, FAR2P3, AC005077.7, CIBAR1P2, ADAM3A, RP11-465I4.3, RPL12P7, PLPPR4, STXBP4, NPHS2, UBE2D4, LRRK1, MRPS23, ZC3H12D, RPL31P50, NCF4, IRAK1BP1, MSR1, KRT26, ANKS3, KCNJ3, MALRD1, TRMT2B, ZNF280B, ZNF333,
MKNK1, RP4-775C13.1, RPL12P26, CCNI2, RGMA, NMD3, PRR7, DPP6, NR2E1, CNR2, RHOXF2B, HNRNPA1P3, CASK, PPIAP21, CLSPN, ISLR2, BROX, RP11-510I6.2, RPL23AP53, EFR3B, CDIN1, ACOXL, GHR, CARMIL1, SLC35B4,
CFAP206, SLC35A3, PFAS, RAD54L2, TTC7B, CCDC15, ARRB1, STOML1, MTCO1P11, ERCC4, FAM27E3, BRIP1, RPP21, IGF2BP3, ADRA1A, RP11-333E13.4, SHOX, ING2, DNMT3A, KIAA1210, LCMT2, AACS, KCNJ6, TP53AIP1, FBXL8,
AKR1B10, SCUBE1, PCSK7, ZNF157, H2BC26, PIP5KL1, CATSPERB, CSMD1, GPM6A, ZBTB37, SPECC1L-ADORA2A, FAM86DP, CYP4F30P, XRRA1, CCDC171, RP11-713H12.1, HVCN1, SLC2A11, PLAC9, MTND2P31, SERPINB13, GALNTL5, CCDC170, OR4L1, AC006499.6,
UGT1A4, B3GNT7, BCL11A, ZNF699, ZNF66, RPH3A, RP5-1121H13.1, PLAG1, KIRREL2, KARS1P3, RPL21P18, AC013262.1, CDKL4, THEMIS, FRMPD3, TECRP1, KHDC1, NPM1P40, FAM227B, AL645728.1, CRB1, NALCN, INPP5B, PAFAH1B2, HS3ST1,
NABP1, GCSHP5, AARS2, CTD-2521M24.4, RPL7P9, PARP11, PPIL4, HACE1, MYO3B, NAGK, AP006285.1, AP006285.2, PINLYP, NR1I3, MGA, THAP6, KLHL33, CHAD, ARID3A, HEATR3, PDE6B, PMP2, RP11-343C2.9, TRIM39, AC006509.7,
CNOT11, CDYL, BCORP1, CD84, NKX3-1, GBP1P1, NAT16, ASMT, PLPPR2, GSG1, METTL2A, ACAA2, RASGRP4, INKA2, PCDHB1, MTND4LP30, PDGFA, LSM6, ATRIP, RP11-577H5.5, GNAQ, RP11-325O24.5, SLC35E1, CTB-50L17.14, DAAM1,
PRRT2, MED14, SCYL3, SHH, P2RX5-TAX1BP3, VTI1A, TRIM41, TFAP4, ZNF419, SLITRK5, CEP112, TMEM119, SFXN5, CA6, MAPKAPK5, ELMOD1, RP5-1000K24.2, CRABP2, TREX1, PARPBP, MTCO1P2, PDZD7, FARSB, LIN28B, GNB5

Transcription factor: ZNF623 (zinc finger protein 623)
